autosomal dominant limb-girdle muscular dystrophy type 2
Homo sapiens, Rat Genome Database disease ontology annotations

An autosomal dominant limb-girdle muscular dystrophy that has material basis in heterozygous mutation in the TNPO3 gene on chromosome 7q32.

Identifier: DOID:0110304
Synonyms: autosomal dominant limb-girdle muscular dystrophy type 1F; LGMD1F; muscular dystrophy limb-girdle type 1F
Parent terms: is a autosomal dominant limb-girdle muscular dystrophy
Evidence codes: EXP inferred from experiment; IAGP association of genotype and phenotype

Genes annotated directly (1):
- TNPO3 (transportin 3): EXP from CTD; IAGP from ClinVar; IAGP from OMIM; 6 more
